Golgi vesicle transport
Homo sapiens, Gene Ontology annotations

The directed movement of substances into, out of or within the Golgi apparatus, mediated by vesicles.

Identifier: GO:0048193
Parent terms: is a vesicle-mediated transport
Child terms with annotated genes: endoplasmic reticulum to Golgi vesicle-mediated transport (124); retrograde vesicle-mediated transport, Golgi to endoplasmic reticulum (55); intra-Golgi vesicle-mediated transport (37); post-Golgi vesicle-mediated transport (106); early endosome to Golgi transport (16); late endosome to Golgi transport (5); COPI-coated vesicle budding (7); Golgi vesicle budding (10); Golgi vesicle fusion to target membrane (2); vesicle fusion with Golgi apparatus (8); recycling endosome to Golgi transport (2)
Aspect: biological process
Evidence codes: IBA biological aspect of ancestor; IEA electronic annotation; IMP mutant phenotype; ISS sequence or structural similarity

Genes annotated directly (5):
- CYTH3 (cytohesin 3): involved in, IMP PMID:9707577
- GOLGA5 (golgin A5): involved in, IMP PMID:12538640
- PRKD1 (protein kinase D1): involved in, ISS; IEA
- TMED10 (transmembrane p24 trafficking protein 10): involved in, ISS; IEA
- VPS41 (VPS41 subunit of HOPS complex): involved in, IMP PMID:11412045

Genes annotated directly: involved in, IEA (13):
- ANK1 (ankyrin 1)
- ANK3 (ankyrin 3)
- CCDC91 (coiled-coil domain containing 91)
- RAB31 (RAB31, member RAS oncogene family)
- STX10 (syntaxin 10)
- STX6 (syntaxin 6)
- TRAPPC10 (trafficking protein particle complex subunit 10)
- TRAPPC3 (trafficking protein particle complex subunit 3)
- TRAPPC3L (trafficking protein particle complex subunit 3L)
- TRAPPC5 (trafficking protein particle complex subunit 5)
- TRAPPC6A (trafficking protein particle complex subunit 6A)
- TRAPPC6B (trafficking protein particle complex subunit 6B)
- USO1 (USO1 vesicle transport factor)

Genes annotated directly: involved in, IBA (4):
SPIRE2, SPIRE1, VPS51, GOLGA4

Further genes annotated to more specific terms (278):
MON2, SYS1, YKT6, COPB2, PREPL, RAB6A, NBAS, MACF1, TEX261, RAB6C, VTI1A, VAMP5, RANGRF, VAMP7, TRAPPC4, CSNK1D, PEF1, SEC31B, VPS13A, GGA3, ERGIC1, CREB3L2, VAPB, UVRAG, TRAPPC12,
OSBPL5, RAB26, SEC24A, TRAPPC2B, SEC16A, COG8, TRAPPC2L, ARF3, ANKFY1, ARF5, PSMD14, AP2M1, TMED9, RAB6B, A0A2R8YE69, GOLPH3, STEEP1, ARFGAP2, EXOC5, LMAN2L, CCDC22, STX18, CEP19, SCYL1, PDCD6,
IGF2R, M6PR, ATP9B, LMAN2, COG7, NSF, BET1, ARCN1, EPS15, MAPK15, TBC1D14, GGA1, EXOC4, PHAF1, TAPBP, AP4M1, GOLT1A, RAB41, AMN, EXOC1, DOP1B, SEC31A, RAB43, COMMD1, IER3IP1,
ARL8B, ARF4, KDELR1, STX5, HTT, USE1, GOLGA2, KIF13A, YIPF6, OPTN, COG1, COPA, TMED4, SNX1, MYO18A, SNX12, CORO7, MCFD2, SAR1B, BLZF1, CNIH4, ARFGEF2, AP3M1, GOPC, NKD2,
RAB1C, PRKCI, VAMP2, PPP6C, RAB11FIP3, RAB14, RER1, BBS2, DOP1A, RAB2A, VTI1B, AP3D1, GOSR2, MYO5A, GLTP, SEC22C, SNX8, EXOC6, ERP29, SEC24C, VPS13C, KIF1C, COG6, COPB1, HYOU1,
SEC22A, SGSM2, RAB1A, CIDEB, RBSN, LAMP1, TFG, RABIF, RUFY1, RAB8A, AP1M1, KLHL20, AP3S1, NRBP1, GOLGA7, SNX3, DNM2, TRAPPC11, RABEP1, GBF1, LLGL2, AP2A1, ZW10, AP3M2, TMED5,
GABARAPL2, SEC23A, EXOC2, LMAN1, SEC23B, GCC2, ERGIC2, NAPA, ARF1, EHD3, YIPF7, RABGGTA, SPAST, COPE, TMEM115, TM9SF4, SEC22B, SCAMP1, YIF1A, PLPP3, BNIP1, LAPTM5, VCP, RINT1, SEC23IP,
MYO1B, SEC13, PITPNB, MIA3, CTAGE8, CTAGE15, CTAGE1, LMAN1L, AP1AR, KDELR3, TMED3, TRAPPC9, SEC16B, RP2, RAB33B, COG2, SPTBN1, CTAGE6, RAB4B, TRAPPC1, SAR1A, AP1M2, LLGL1, GOLPH3L, CTAGE4,
TMED2, ATP9A, SCAMP3, BICD2, AP3S2, RAB10, MIA2, COG4, TMED1, KLHL12, STXBP5, CTAGE9, ARFGAP3, ARFRP1, RAB13, ALDH7A1, PREB, RAB11A, RAB1B, EXOC8, MPPE1, ACBD3, TRAPPC8, SORL1, YIPF4,
SEC24D, SORCS1, TMED7, YIPF5, SCFD1, TRAPPC13, NAPG, WHAMM, COPZ1, COPG2, CD81, RAB3IP, VPS35L, SURF4, SORT1, CLN3, TMED6, GAK, YIF1B, ARL3, TBC1D20, GOLT1B, KRT18, CUL3, RAB7B,
GOSR1, KDELR2, TMF1, GGA2, EXOC6B, SEC24B, SCAMP2, VAPA, ERGIC3, CUX1, STEAP2, TRIP11, COG3, RAB34, AP1G1, LRRK2, SCAP, TRAPPC2, KIF16B, CCDC93, STX17, BLTP3B, STXBP5L, COG5, COPZ2,
BBS1, RAB6D, COPG1
